decreased tRNA methyltransferase activity
Schizosaccharomyces pombe, PomBase single-locus phenotype annotations

A molecular function phenotype in which the observed rate of a tRNA methyltransferase activity is decreased.

Identifier: FYPO:0001772
Synonyms: reduced tRNA methyltransferase activity
Parent terms: is a decreased catalytic activity; is a abnormal tRNA methyltransferase activity

Genes whose perturbation gives this phenotype (3):
- sck2 (serine/threonine protein kinase S6K family Sck2): sck2delta (deletion, Substance quantification) PMID:23074192
- trm6 (translation initiation factor eIF-3 gamma subunit Gcd10): trm6delta (deletion, Enzyme assay data) PMID:35901126
- trm61 (tRNA (m1A) methyltransferase complex catalytic subunit Trm61): trm61delta (deletion, Enzyme assay data) PMID:35901126
